Organism: Homo sapiens
Source: Enrichr library DisGeNET
Set type: genes associated with a disease
Resource: https://www.disgenet.org

Genes (9):
- ATRX (ATRX chromatin remodeler)
- EPOR (erythropoietin receptor)
- MPL (MPL proto-oncogene, thrombopoietin receptor)
- HBA1 (hemoglobin subunit alpha 1)
- GATA1 (GATA binding protein 1)
- HBD (hemoglobin subunit delta)
- HBA2 (hemoglobin subunit alpha 2)
- HBB (hemoglobin subunit beta)
- HBG1 (hemoglobin subunit gamma 1)

Set: Abnormal hemoglobin finding
